Organism: Homo sapiens
Source: Enrichr library lncHUB lncRNA Co-Expression
Set type: genes whose expression correlates most with the named gene across public RNA-seq samples
Resource: https://amp.pharm.mssm.edu/lnchub/

Genes (100):
- ACSM6 (acyl-CoA synthetase medium chain family member 6)
- TAF6L (TATA-box binding protein associated factor 6 like)
- IFT20 (intraflagellar transport 20)
- REX1BD (required for excision 1-B domain containing)
- TCEA2 (transcription elongation factor A2)
- ZBED11 (zinc finger BED-type containing 11)
- BRICD5 (BRICHOS domain containing 5)
- GSTM2 (glutathione S-transferase mu 2)
- SWI5 (SWI5 homologous recombination repair protein)
- YJU2 (YJU2 splicing factor homolog)
- ST3GAL4 (ST3 beta-galactoside alpha-2,3-sialyltransferase 4)
- LAMTOR4 (late endosomal/lysosomal adaptor, MAPK and MTOR activator 4)
- YPEL3 (yippee like 3)
- UPK3A (uroplakin 3A)
- PLA2G2F (phospholipase A2 group IIF)
- RNASEH2C (ribonuclease H2 subunit C)
- NDUFV3 (NADH:ubiquinone oxidoreductase subunit V3)
- WDR83OS (WD repeat domain 83 opposite strand)
- NFKBIL1 (NFKB inhibitor like 1)
- ZNF446 (zinc finger protein 446)
- KIFC2 (kinesin family member C2)
- SMIM29 (small integral membrane protein 29)
- AGAP3 (ArfGAP with GTPase domain, ankyrin repeat and PH domain 3)
- CUTA (cutA divalent cation tolerance homolog)
- PDZD7 (PDZ domain containing 7)
- LRRC24 (leucine rich repeat containing 24)
- FAM219B (family with sequence similarity 219 member B)
- INO80B (INO80 complex subunit B)
- UCK1 (uridine-cytidine kinase 1)
- ALKBH4 (alkB homolog 4, lysine demethylase)
- RFNG (RFNG O-fucosylpeptide 3-beta-N-acetylglucosaminyltransferase)
- NDUFAF8 (NADH:ubiquinone oxidoreductase complex assembly factor 8)
- ABHD12 (abhydrolase domain containing 12, lysophospholipase)
- BCAT2 (branched chain amino acid transaminase 2)
- HSFY2 (heat shock transcription factor Y-linked 2)
- WBP1 (WW domain binding protein 1)
- ASCC2 (activating signal cointegrator 1 complex subunit 2)
- HSFY1 (heat shock transcription factor Y-linked 1)
- OXLD1 (oxidoreductase like domain containing 1)
- VSIG2 (V-set and immunoglobulin domain containing 2)
- TSR3 (TSR3 ribosome maturation factor)
- WDR83 (WD repeat domain 83)
- CDPF1 (cysteine rich DPF motif domain containing 1)
- INO80B-WBP1 (INO80B-WBP1 readthrough (NMD candidate))
- ETV2 (ETS variant transcription factor 2)
- HSD11B1L (hydroxysteroid 11-beta dehydrogenase 1 like)
- GPR137 (G protein-coupled receptor 137)
- HDGFL2 (HDGF like 2)
- SGF29 (SAGA complex associated factor 29)
- UQCC5 (ubiquinol-cytochrome c reductase complex assembly factor 5)
- ODF4 (outer dense fiber of sperm tails 4)
- PCED1A (PC-esterase domain containing 1A)
- SCAND1 (SCAN domain containing 1)
- RTL8C (retrotransposon Gag like 8C)
- SNCG (synuclein gamma)
- TBC1D17 (TBC1 domain family member 17)
- NBDY (negative regulator of P-body association)
- CFAP410 (cilia and flagella associated protein 410)
- DCAKD (dephospho-CoA kinase domain containing)
- FMC1 (formation of mitochondrial complex V assembly factor 1)
- DPP7 (dipeptidyl peptidase 7)
- SH3GLB2 (SH3 domain containing GRB2 like, endophilin B2)
- PLCD1 (phospholipase C delta 1)
- DALRD3 (DALR anticodon binding domain containing 3)
- SNX31 (sorting nexin 31)
- FKBP8 (FKBP prolyl isomerase 8)
- JOSD2 (Josephin domain containing 2)
- UPK2 (uroplakin 2)
- RING1 (ring finger protein 1)
- NDUFA13 (NADH:ubiquinone oxidoreductase subunit A13)
- MCRIP1 (MAPK regulated corepressor interacting protein 1)
- ZNF358 (zinc finger protein 358)
- TBX2 (T-box transcription factor 2)
- ZACN (zinc activated ion channel)
- PTOV1 (PTOV1 extended AT-hook containing adaptor protein)
- HEXIM2 (HEXIM P-TEFb complex subunit 2)
- ZNF580 (zinc finger protein 580)
- PSCA (prostate stem cell antigen)
- ABHD14A (abhydrolase domain containing 14A)
- SNRNP35 (small nuclear ribonucleoprotein U11/U12 subunit 35)
- WASHC1 (WASH complex subunit 1)
- THAP3 (THAP domain containing 3)
- CEP131 (centrosomal protein 131)
- PPP1R37 (protein phosphatase 1 regulatory subunit 37)
- LIN7B (lin-7 cell polarity scaffold B)
- ARL2 (ARF like GTPase 2)
- FUZ (fuzzy planar cell polarity protein)
- MICOS13 (mitochondrial contact site and cristae organizing system subunit 13)
- BTBD16 (BTB domain containing 16)
- RILPL1 (Rab interacting lysosomal protein like 1)
- UPK1A (uroplakin 1A)
- VCF2 (VCP nuclear cofactor family member 2)
- MBLAC1 (metallo-beta-lactamase domain containing 1)
- TMEM240 (transmembrane protein 240)
- CCDC12 (coiled-coil domain containing 12)
- PEX39 (peroxisomal biogenesis factor 39)
- ADIRF (adipogenesis regulatory factor)
- LENG1 (leukocyte receptor cluster member 1)
- ZFTRAF1 (zinc finger TRAF-type and ring finger containing 1)
- BAD (BCL2 associated agonist of cell death)

Set: TBX2-AS1
